NONHSAG038822
Homo sapiens, miEAA, NPInter mature

microRNAs (3):
- hsa-miR-3167
- hsa-miR-371a-3p
- hsa-miR-382-5p
